Phenotype: Intermittent jaundice
Species: Homo sapiens
Database: Human Phenotype Ontology gene annotations
Description: Jaundice that is sometimes present, sometimes not.
Identifier: HP:0001046
Synonyms: Intermittent icterus; Intermittent yellow skin; Intermittent yellowing of skin
Parent terms: is a Jaundice

Genes with this phenotype in their diseases (9):
- ABCB11 (ATP binding cassette subfamily B member 11): progressive familial intrahepatic cholestasis type 2 (OMIM:601847)
- ATP8B1 (ATPase phospholipid transporting 8B1): benign recurrent intrahepatic cholestasis 1 (OMIM:243300)
- KCNN4 (potassium calcium-activated channel subfamily N member 4): Dehydrated hereditary stomatocytosis (ORPHA:3202, occasional)
- PIEZO1 (piezo type mechanosensitive ion channel component 1 (Er blood group)): Dehydrated hereditary stomatocytosis (ORPHA:3202, occasional)
- RHAG (Rh associated glycoprotein): Overhydrated hereditary stomatocytosis (ORPHA:3203, occasional)
- SLC4A1 (solute carrier family 4 member 1 (Diego blood group)): Dehydrated hereditary stomatocytosis (ORPHA:3202, occasional)
- SLCO1B1 (solute carrier organic anion transporter family member 1B1): Rotor syndrome (ORPHA:3111, occasional)
- SLCO1B3 (solute carrier organic anion transporter family member 1B3): Rotor syndrome (ORPHA:3111, occasional)
- SPTB (spectrin beta, erythrocytic): elliptocytosis 3 (OMIM:617948)
